BCL6B (BCL6B transcription repressor)
Homo sapiens, ChEA3, GTEx co-expression library

Content: the 300 genes whose expression follows the factor's most closely across GTEx samples

Co-expressed genes (300):
CDH5, PCDH12, RASIP1, PCAT19, KANK3, EGFL7, DLL4, TIE1, ROBO4, DOCK6, ECSCR, NOTCH4, HSPA12B, ARHGEF15, CLEC1A, ADGRF5, TEK, ESAM, CLEC14A, GPR4, MMRN2, COX4I2, PDGFB, USHBP1, SHROOM4,
MYCT1, CD93, FGD5, ADCY4, DIPK2B, ARAP3, STARD8, FAM162B, EMCN, PTPRB, PKN3, GNG11, SCARF1, LDB2, RAMP2, RBMS2, HID1-AS1, LRRC32, SOX18, TAMALIN, RAMP3, CLDN5, FLT4, TMEM255B, VWF,
ANO2, AFAP1L1, PLEKHG1, CLIC2, CYYR1, ACVRL1, IL15RA, GARRE1, SH2D3C, CALCRL, APOL3, S1PR1, RHOJ, PLXND1, ARHGAP29, IL3RA, THSD1, SHE, NHERF2, ARHGAP31, ADGRL4, CDC37, BTNL9, DLC1, GIMAP5,
ETS1, GIMAP8, ZNF366, CAVIN2, SLFN11, RIPOR1, CD34, TNFAIP1, KDR, AVPR2, EPAS1, ERG, FLT1, MEOX1, NOSTRIN, NRP1, TCF4, TMEM44, ADGRL2, PML, C1QTNF5, PODXL, TM4SF1, PEAR1, GBP4,
CAV2, TBX2, SH2B3, TM4SF18, TMEM204, HECW2, FAM241A, PKD1L1, CASKIN2, NEDD9, ANKRD29, CYGB, TCF15, ICAM2, TAL1, EFCC1, TCIM, STOM, TNFRSF4, VEGFC, PTPRM, SOX17, TMEM88, GPC3, GJA4,
HYAL2, EFNB2, GIMAP6, LRRC8C, SPRY4, NOS3, GRK5, TIMP3, ENG, VEGFD, IFI27, PTPN12, HDAC7, KIF26A, LINC01140, PLEKHG2, NEURL1B, CD36, NES, SEMA3G, SPAAR, SLC5A4, DUSP6, F2RL3, MFAP3,
TSPAN4, FZD4, TFPI, ZNF792, FAM110D, SNRK, C20orf202, HIC1, A2M, CCDC102B, F8, NOD1, FAM167B, CPNE8, SOX7, SPRY1, COL4A1, ELK3, CEMIP2, GALNT18, STING1, TBX4, LINC00622, VAMP5, BMPR2,
APOLD1, FLI1, GIMAP7, PDLIM1, CD300LG, LINC01929, SELP, EFNB1, PRKCH, HBEGF, PALM2AKAP2, RGCC, LUM, PIK3R3, TMEM273, TLNRD1, EBF3, CX3CL1, RAPGEF3, RIN2, WNT11, TINAGL1, XAF1, PIK3C2B, AGER,
NDNF, AQP1, SPRED2, YES1, PEX11B, PARP14, WARS1, RBMS1, ODF2L, RASSF1, ICAM1, MSN, FAM124B, ADAMTS9, C1QTNF9, FMO2, RBM17, LHFPL6, TGFBR2, SFTA1P, SLCO4A1, TNS2, KBTBD2, LRRC77P, GIMAP4,
EPB41L4A, MOCS1, SNAI1, TCF21, COL4A2-AS2, BMP6, MAP3K11, PALMD, RNF122, HIGD1B, PDGFRB, CCNL1, KCTD12, TNXB, DOCK9, HEG1, TBX2-AS1, PCDH17, GIMAP1, RHOC, NR1H3, NFIB, LINC02237, ZNF548, SLC12A4,
RBP7, GPRC5A, ST6GALNAC3, CLEC3B, COL6A6, TAOK2, VPS33A, HGF, NCKAP5, JAM2, NKD2, TEAD2, ABLIM3, PZP2P, BMP5, PPARG, TCF7L1, PLAC9, IL1R1, PHACTR2, RGS3, INMT, HLA-DRB1, PREX2, LHX6,
TNFSF10, PALD1, MEST, SHANK3, EXOC3L1, ANGPTL2, SOCS2, EDNRB, PPFIBP1, ARHGAP42, TNFAIP2, REM1, CFLAR, WNT2, INHBB, GUCY1A2, COL15A1, LAP3, CAV1, SWAP70, RALGAPA2, CD59, ZNF697, OLFML1, KIAA0040
